Organism: Homo sapiens
Source: DisGeNET, all sources
Class: Finding

Score 0.1 to 0.3 (6):
ACTA1, NF2, PDGFB, SMARCB1, SUFU, SELENON

Disease: Lung function testing abnormal
UMLS: C0476405
